Factor: UBTF (upstream binding transcription factor) (part 4 of 5)
Species: Homo sapiens
Database: GTRD 20.06
Method: at least one ChIP-seq meta-cluster of the factor in the promoter, -1000 to +100 bp from the transcription start site

Bound genes, continued:
TEX38, TVP23C, PRAF2, ID2-AS1, IK, TACC3, IL1R1, PLS1, RNU6ATAC, MIR6090, EEF1D, KCNT2, MARCHF6, NFATC2, CHST13, SLC29A1, ENSG00000283332, LRIG1, COA6-AS1, ERI1, TBC1D10A, AC239799.1, ZNF487, DALRD3, UQCRB-AS1,
AL023803.3, SPATA33, COL19A1, ARHGAP24, POMZP3, RINL, UNC80, AC010735.2, CPTP, TMEM120B, ST7L, BRINP3-DT, GCAT, PIK3CD, TAF6L, PCNT, AURKAIP1, ABHD8, AC074135.2, MOGAT1, LRRC28, STN1, NLRC5, ENSG00000250860, DPP3,
HSPA6, ENSG00000235072, CCDC136, MGAT5B, SEZ6, LEPROT, SNORD26, SCAI, REV1, ENSG00000269145, WDR41, ARL10, COL18A1-AS2, AL451085.1, MIEF1, WNT5A, ZFP30, ZFAND2A, ATAD5, PEX5, MAGI3, CREB5, LOC105369908, LOC105378333, GMNC,
EFCAB13, CFL1, INHBB, EIF4E1B, EPHX1, PDCL3, SOX6, ENSG00000280303, GNA15-DT, PTPRO, WSB1, AZIN2, TOMM22, ENSG00000224858, BMP2K, ZCCHC14, SNTG1, COL1A1, TENT5C-DT, CNNM3, ZNF169, SNRNP40, DENND6B, TTC29, FBXO21,
AC026495.1, SVBP, ENSG00000257360, AC051649.1, IQCE, ALG8, SRGAP2C, GSTCD, GLUD2, GOLGA7, AC099684.3, ENSG00000250159, RCCD1, IPMK, TDRD10, ENSG00000225803, FSTL3, DPH3, AL162412.1, KATNA1, NKILA, F2R, SZT2, TTC27, DENND6A-DT,
RNF123, CEP112, TCIRG1, SNAPIN, AC118553.1, KBTBD3, CDC50A, EEF1E1, AC078909.1, ZEB1-AS1, DNAJC16, SMARCB1, NEK11, ENSG00000273244, VPS37D, TSPAN17, NOLC1, FBXL2, TRA2B, MIR4521, NKAIN1, HYOU1, LIPC, DNAJC9-AS1, RAN,
WNT5A-AS1, ERG, ZNF460-AS1, LOC105369167, EIF4A1, PSMG3-AS1, ENSG00000158169, TEDC2, NEFL, ALG14, NAB2, PAWRP1, CCDC163, MMACHC, ICE2, VPS26C, HSPB1, ASCC3, AC005332.1, DSTN, RBX1, NOP53, NEDD4L, AC012508.1, AKIRIN1,
LOC101929538, AL512604.3, ZBTB42, ENSG00000120709, SLC66A1LP, NAPRT, IWS1, CRELD1, ENSG00000232022, PTBP2, ANKRD31, ENSG00000258704, DNAJB2, RIOK2, REL-DT, DLEU2, USP6NL-AS1, PPARD, ENSG00000280367, ARL14EP, AQP11, LINGO1, RBM15, ENSG00000241738, PSMD4,
ALG13, LMNB1, ERAP1, ENSG00000148362, B4GALT6, PGM5P2, ENSG00000250222, ACHE, FDX2, ENSG00000236269, ENSG00000226644, PPP1CA, LTB4R, NPEPPS, UGP2, GABPA, RNVU1-6, ENSG00000272282, FAM120AOS, ANKRD53, INCENP, NUMA1-AS1, GLT8D2, CAMTA1, GPKOW,
SLC16A11, ANAPC11, INSYN1, HHAT, NUBP1, ENSG00000260746, ITGA7, INSM2, ENSG00000271474, RRN3P1, PKIA, POLR2H, C21orf91, DHCR24, PANO1, SHROOM1, ENSG00000272269, PRKACB, MIR425, AC001226.1, NPAS1, ACER2, LINC00937, SNHG10, PRKCSH,
GRPEL2, MARK3, TSLIG1, MTR, MIR3663, PLA2G4E-AS1, ANKRA2, JTB, ENSG00000250343, ELL3, NMU, ZNF442, SKIC3, ARMCX4, GRINA, AZI2, MRPS16, GTF3C4, HADHA, RPTOR, RPS12, ANTXR2, CBLL1, PPL, AC091965.1,
NDRG1, ENSG00000205622, APOBEC3C, UBE2L5, PAQR4, ANAPC5, WWC3, ABCC3, E2F5, JKAMP, ZSCAN31, NUMBL, AL109614.1, ENSG00000259685, MINDY2-DT, PLK5, KCNC2, GXYLT1, LRATD2, MARCHF7, FBXL19, RBL2, STXBP5-AS1, CCNE2, B4GAT1-DT,
APLF, RNF4, NEK8, RABL6, AGBL2, BCR, PEDS1, RNF216, LNPEP, AC091045.1, OAZ2, MRTO4, C3orf80, U2SURP-AS1, SGTA, URB1, TJP2, RPL37A, ENSG00000004866, NT5C1A, ENSG00000222744, NIM1K, AC009487.1, ZNF32, MT-TH,
DENND1A, GREM1, ACTR1A, SNORA14B, STAT5A, FAM174A, WAPL-DT, HMCES, KCMF1, BCL3, TRPC1, GLDN, PRRC1, HSPE1-MOB4, SQLE, LYSMD4, BUD13-DT, HMX3, MT-TG, HSD52, ABCA17P, IFT52, TSACC, HOTAIRM1, CHCHD1,
FSTL1, TOR4A, HMGB1, ARPC5, CPSF2, SSR3, RPN2, AP1G2, LOC105373974, FMNL2, MED1, CIT, CACNB2, PPP4R2, TMEM223, VIPAS39, ENSG00000196295, TONSL, CCDC13, CWF19L1, LYPD3, HAPLN1, PISD, SMPD2, CDC42BPA,
NCOR2, ZNF43, PDS5B, CASP9, SCN1B, TAF5L, KIAA0040, EIF4EBP3, HSDL2, ARL3, DNAJB9, PHF14, VRTN, EIF5A, ANO4, LTBP4, TNFRSF1A, NPRL3, BRCA1, NOTUM, SLC19A2, G6PD, ZHX3, PPA2, POP4,
RRAGA, PSMC2, COX20, TNFRSF10D, TMEM14B, ENSG00000269761, C11orf68, P2RX4, SESN1, AL583722.3, GPHRA, TET1, SNORD25, PTPRA, VAT1, SPRED2, FILIP1L, CCDC6, PPP3CC, SKIL, AL357078.1, MC1R, ZMAT5, AC004771.3, TCEA2,
AL391069.3, PLEKHA1, ITGAE, TTYH1, LRRC10B, SEPSECS, AL138762.1, AHDC1, ARMC8, SLK, HNF4G, PAFAH1B1, GTF3C3, FAM86EP, RHEBL1, DDX46, ABCD3, RAVER2, ANXA6, ADAM10, CHL1, CEP104, PRMT5, PLA2G12A, FAM86B1,
ENSG00000237021, TRAPPC2L, BBS1, AC025287.2, SLC16A1, ELMOD3, LEF1, ENSG00000223725, ZFP90, CMTM3, ENSG00000231920, PLCB2, DENND2C, CITED1, ENSG00000268364, NOL11, HDAC5, MTND2P40, ENSG00000271855, ATP6V1D, STX11, TPRN, UBAP2L, TSPEAR, NR1I2,
ENSG00000279491, RAB11B-AS1, AC087276.2, IKBKB-DT, ENSG00000279840, ZNF441, TRIQK, ATP2B1-AS1, MT-TC, LHX2, DMAP1, ENSG00000168852, ATP5MC1, RGL1, TYW1, DGCR8, FGF17, BMS1, MEX3C, MCOLN1, TBC1D10B, SAE1, AGO3, LRRC7, UNC93B1,
ULK2, GLYATL1, LOC100419679, MTSS1, AC010271.2, ZNF608, PAX2, JPT2, SELENOS, DYRK3, AK4, IDH1-AS1, NT5DC1, LRFN3, WDR55, ITGA3, PDE3B, MTERF3, ENSG00000276089, PRDM2, GBA1, LHX5, MAZ, JRK, ARL5A,
GSK3B-DT, TMEM242, MIR548A1, FLRT2-AS1, PSMD5, ENSG00000259943, PSPH, VPS8, ABCG4, MIR130AHG, PRPF3, WFDC3, TP53I13, CFAP210, MYL4, SLC61A1, LINS1, CCDC88A, GJD2, CXCL6, ATP2A1, NAA10, ENSG00000237945, LRRC23, GLDC,
SNX9, PKP3, EIF5B, ZNF589, MOB3B, LOC124900339, OIP5-AS1, TRAPPC1, PDE4A, CA2, ANAPC2, LRRC34, RUVBL1, NDUFV2, SRBD1, TMEM171, FRY, STEAP2, CFAP20DC, TRBV13, ADAMTS7, ST6GALNAC2, FAM181A, LASP1, MPV17,
COMTD1, KLF3, ENSG00000229068, ENSG00000280530, PCYOX1L, ENSG00000237879, RIGI, CRTC1, ENSG00000124593, AC124944.1, GSN, TESK1, CYBC1, RSL1D1, NLGN1, CNIH1, GUF1, COL4A1, FLVCR1-DT, SNRPD2, SLC35H1, RPL21, ALG10B, OTUD7B, ENSG00000230658,
NATD1, LAMTOR5, TAS1R1, CUTA, TOMM20L, PSME3, PRRT4, ITPKB, PNRC1-DT, CDCA8, NSG1, PRKAB1, LOC646012, LRPPRC, NUFIP1, PPP1R14C, RNA5SP21, ASTE1, ENSG00000225446, MAOB, LINC02482, LRRC4C, MACROH2A1, RASL10B, MRPL11,
ENSG00000158747, DACT1, ENSG00000277782, DTNB, CHD2, CCNC, KATNAL2, ESF1, SERPINF1, AC034102.3, PLAAT5, R3HDM2, ENSG00000276771, MTERF2, XRN2, NEFM, Z99943.1, SNORD12C, AC007637.1, MINCR, AGPAT4, LOC100506224, PKD2, KAZALD1, NAA40,
CAV1, RTF2, SH3KBP1, TGFB1I1, CSDE1, HAPSTR1, ENSG00000246334, ENSG00000246575, ADAM9, IDH1, LINC01260, PSMC3, DIS3L-AS1, EFNB3, AC022916.1, ROCK1P1, TBC1D13, CACNG2, PRMT5-DT, TRIM56, F5, MRPS24, TACO1, KCNIP4, VEGFC,
KDM1B, HSPA13, ATP5PO, RBM17, GH1, LOC124901405, FAM220A, PLPP1, SPATA32, EFHB, TMEM167B-DT, ENSG00000269533, ZFP69B, EIF5, PRPS2, BLM, SNHG17, PSMA7, RDH13, PRRG4, ALDH1A3, PXN-AS1, SEMA6D, TMEM268, CRIPT,
ALCAM, PIK3CB, URGCP, WIZ, ENSG00000267858, GTF2F2, TBC1D1, SNRNP25, CENPK, TRAP1, ST6GALNAC6, ENSG00000278872, MYCBP2-AS1, MIR3181, AP003419.3, TLNRD1, WNK3, ZNF879, AC004854.2, ENSG00000272410, ABHD17C, TES, CRIP2, TYMS, SCG5,
HSPA1A, MT-ATP8, ENSG00000226445, PCF11, NRBP1, LMX1A, RPP25L, RGS10, MCM8-AS1, ZFPL1, AL161772.1, ENSG00000278982, THBS4-AS1, MDP1, RPL17-C18orf32, PIGW, SENP8, AC018761.4, ENSG00000251405, ZNF391, HDAC10, MLPH, GRIK4, GFOD1, WIPF1,
USP16, NOA1, SGPP1, GLI3, ENSG00000225511, ADCY1, AC007405.2, AL139118.1, TBX2, ADCY6-DT, MAPT, NIPAL2, G3BP1, CHIC2, ENSG00000273272, ENSG00000256902, ENSG00000204194, FOXA3, PER2, ZBTB48, ENSG00000262633, H3C8, EED, ENSG00000269038, ENSG00000267321,
USH1G, FCHSD2, MAP4K2, ENSG00000105793, SPESP1, ENSG00000255568, AC009262.1, ADAMTSL4, DPH5-DT, SOCS1, ARHGAP44, RRP1, ZNF490, ENSG00000271365, C19orf12, RAD1, ENSG00000268186, TPGS1, MMP25, TRIAP1, SFTA2, ATXN7L1, CCDC74B, ENTPD6, TXNDC11,
LOC101927344, CT62, DGKH, ARHGEF11, ZNF594-DT, TMEM63A, CYP2R1, USP53, ENSG00000235924, YTHDF1, MRPL52, VPS45, GNAS, TWSG1-DT, HSPB6, LOC124900637, STIL, RAMP2, RAB42, SPRYD4, ACBD3, ABHD10, VWA1, TMEM51, SFTPC,
POLR2M, NUPR1, LOC107984851, GKAP1, ENSG00000271380, PCYOX1, KIAA1191P2, SPATA13, RALGDS, PITPNB, MT-TS2, NUDT5, KNTC1, EEIG2, PPCS, UVSSA, KCTD16, CHERP, CENPN, CAPZA2, ADGRE5, ENSG00000226419, CATSPERQ, KCND3, IPPK,
CDKL1, TIMM8B, DPH7, HNRNPA1, ERLEC1, PRDM14, REL, CPLANE1, NTNG1, JADE2, TADA2A, APTX, NADK2, RPL19, SNORA50C, MIR615, KCNG1, AC074212.1, COQ5, PDSS2, PAK3, SLF2, NDRG3, ENSG00000235237, MX1,
ENSG00000223797, SUCLG2-DT, RWDD1, DAP-DT, TMEM62, ZMYND19, TMTC4, STAU2, DEPDC7, PMS2, ATPAF1, MIR4787, CCR10, GALT, HIC1, ACOT11, SLC25A45, AHSA2P, ENSG00000258982, ZNF143, EZR, GALNS, IZUMO4, MIR219A1, STAG3L4,
ENSG00000245904, RRP7BP, PRSS35, MOB3A, ZNF764, CREBRF, SWT1, NIPSNAP3B, MFSD2A, ERCC6L2-AS1, AC009163.7, NTN4, RABGGTA, ANXA2, GPR137, TRIM27, AFTPH, ZDHHC17, RALGPS1, SPICE1, PEF1, ELOA-AS1, IFITM3, TNFRSF4, SDHAF1,
CSK, SRGAP3, ENSG00000258568, CARHSP1, SLC26A2, GDAP1, BOD1, PTPRG, ENSG00000270504, SEC23B, MRPS31, ACTG1, DDX6, DELE1, AC010320.1, HES6, AC010761.5, LINC01703, ENSG00000281282, CCT6P1, DBNL, MAGOH-DT, ZFHX3-AS1, AC013394.1, JADE3,
POLR3D, CHCHD3, ENSG00000232897, DAXX, ENSG00000248925, CAPN10, DDX49, APC, UCK1, OTP, CIAO2A, ZNRF1, RNA5SP283, GLUL, ENSG00000264834, ENSG00000266202, SGK1, ZFC3H1, EPOR, RNA5SP146, VWA5A, STT3A, DNAJC27-AS1, IPO9-AS1, KCNH5,
LINC02175, AL139099.4, KCTD18, ENSG00000226239, ANKRD36, AC005379.1, STT3B, TMEM107, USF1, AL358781.1, SGK3, MSL2, FBRS, INPP4A, BLOC1S6, ZNF778-DT, PTPRU, TNIP2, NLK, ZMAT3, ENSG00000261832, CIZ1, CCDC15, ATF3, COX6A1,
CDK17, ERVV-1, ENHO, AC091271.1, MED29, CYP24A1, ENSG00000272562, SNX22, ARL8B, LOC105376060, MAPKAPK5, SET, C1orf21, MBD4, ENSG00000260729, CBY1, RBM48, KIFC1, STRIP2, PLD1, CGAS, ZNF524, ENSG00000282836, SMG1P1, PLEKHA5,
SYTL2, SLC49A4, ZBED8L, SIPA1L1, CSMD1, DNAJC10, ABCC5, PRMT6, ENSG00000256377, AC074194.1, GDF6, FBN2, SEC24D, USP13, GUSBP5, RPRML, NDUFA12, CALCOCO2, RALGPS2, GRN, UBE2V1, CTIF, ENSG00000188223, PCM1, ENSG00000271119,
CCDC18, KLF5, ZNF561-AS1, YIPF7, SLC25A13, NYAP1, RBM7, SLC27A2, AGBL5-AS1, PRSS56, TMEM230, LOXL2-AS1, RALGAPB, RCC2, NRSN2, POLR1B, ENSG00000259717, SIRT3, GAS7, FO704657.1, RBIS, SEPTIN11, FAM133B, NECAB1, MAPK8IP1P1,
PHF11, TAPT1-AS1, CTTNBP2, PAX6, ENSG00000233797, ENSG00000274259, NTRK1, TTC36-AS1, GRK4, TP53BP2, LRRK1, IMPA2, CARMIL1, AC125494.1, MYO6, PSMC4, MARCHF10, PCDHB2, FADS1, LINC01145, ASAH2B, UBE2F, ZNF451, AC108142.1, GAD1,
AKAP12, AC009126.1, RDH11, DLX6, ENSG00000271335, DDHD1, SLC1A2, DNMBP, PPP1R12C, GOLGA4, ENSG00000236200, RBM27, AC020910.5, RPS6KA2, DMRT3, ENSG00000227482, CORO7, HSPA14, AC022113.1, LCA5L, PTGES2-DT, ZNF433, STAM, PGAP2, LINC01107,
LINC01852, HDAC11-AS1, PIBF1, PRKAR2A-AS1, LAMP1, SMC5, SQLE-DT, LINC02739, ACSL4, ENSG00000272710, RFTN1, TLL2, MBLAC2, TMEM154, CMPK2, PMPCA, ZBED8, TAF10, KRT8, ENSG00000223428, WBP4, RAB40B, SFMBT1, SCYL2, AL512625.2,
ENSG00000276609, TTLL7, IQSEC1, ENSG00000279584, CDC26, TRBJ2-4, A1BG-AS1, MARCHF2, SLFN11, ZDHHC21, DACT3-AS1, TFDP1, PKIG, ENSG00000264187, RNF103, STARD3, ENSG00000137843, TMEM201, KCTD12, OR7E55P, ENSG00000255921, AL353801.3, ENSG00000238290, ECHDC3, RBM20,
ERICH1, SC5D, KLC1, AC073508.3, KPTN, ANKRD11, EGLN3, CFAP300, CPT1A, ZNF483, NECTIN4, PMEPA1, UNC45A, NEMP2, RNU6-1, COX5A, NHP2, PRIM1, GOLGB1, IKZF2, HDX, RETREG2, MPHOSPH9, SLC38A6, ENSG00000273472,
ENSG00000240180, RCN2, AC015795.1, PCBD1, PAPOLA, MAP3K5, RNF126, MYEF2, MTREX, C2CD4C, SLC39A11, CACNB1, CRLF1, WRAP53, B4GALNT1, TPK1, RRS1-DT, LINC00662, TAF4B, MMRN2, PITPNA-AS1, ENSG00000281641, ARMCX1, ZDHHC18, PAWR,
ENSG00000279988, ABTB1, LINC01600, ZNF189, CRADD, CKLF-CMTM1, C6orf136, SLC7A7, STMP1, GPATCH11, TRBJ2-5, ENSG00000267642, DPYD, ENSG00000259984, CCDC89, CDK2, NDUFA2, RN7SL30P, AC004825.2, ENSG00000249249, GTF2E2, TBK1, ENSG00000259347, CRACR2A, RNA5SP478,
CHKA, CLPB, ENSG00000276784, UEVLD, CKMT2-AS1, TMEM41A, ZBTB7A, RN7SL471P, CMPK1P2, IL17RB, HPS1, PLEKHA6, UAP1, ENSG00000225507, ST7-OT4, MCTP1, CLUL1, BMAL2, MALT1, ARF3, ARHGEF18, ENSG00000283512, FAAP24, TNK1, GPN3,
SLC25A51, LRRC57, PAPSS1, ITGAV, CTSB, PPP1R12B, ZNF66, KLHL18, ENSG00000159712, PRRX1, NARF, RNF157-AS1, FOXC1, RHPN1, MICA, DNAH14, SLIRP-OT1, AL080276.2, ESYT2, GRIK1, ENSG00000225264, ZC2HC1C, MEF2C, PKNOX2, PFKL,
AC074327.1, ZNF646, FOXJ2, MIR4470, ZNF35, ZBTB46, AC005013.1, ATP6V1G1, PARP12, NUBPL, ADAR, LOC105374796, SSBP4, ZNF408, MRPL3, LOC101927993, ENSG00000272086, IP6K2, DZIP1L, FAM87A, ENSG00000225302, CCDC74A, VPS13B, ENSG00000260281, HLCS-AS1,
MACF1, REXO1, TP53INP2, AKAP9, AC100778.2, YIPF5, MYH9-DT, IRAK4, UBE2Q2P1, ENSG00000266865, ZDHHC2, PIGK, CCDC51, ENSG00000263917, SKOR1-AS1, LINC01547, ZNF574, BAZ2B, CORO1C, ENSG00000239985, ZNRD2, RNU6-1215P, GRAMD1B, ZNF213, SNRPC,
MVK, GPLD1, AC073896.4, PIEZO1, CIART, ARIH1, CENPBD1P, MT-TD, TULP4, GATM, IQGAP2, ENSG00000246596, AL157904.1, VPS28, RPL31P2, CLPP, KCNS2, PMP22, FUCA2, HNRNPH1, ZNF544, LOC105374328, RAB3D, CLK1, HIPK3,
ETFRF1, WIPI1, CHMP6, UNC13A, ENSG00000256028, PNKD, CRYL1, ENSG00000226745, DMD, POLR2B, AUNIP, ERO1B, SLC38A7, ANKRD46, PBDC1, ADAMTS14, FGF14-IT1, FOXM1, TTLL13, POP1, BORCS5, FBXL3, ENSG00000227799, ATP6V0E2, LINC01816,
TRPV4, ZNF133, RPL7L1, MPC2, SMU1, RASSF7, GPAM, GBX2-AS1, EIF1AD, C22orf46P, RNF32-DT, SBF2, RC3H1-DT, AC114271.1, RCOR1, PEAK1, SMIM2-AS1, CUL2, MT-ND5, ADRA2A, NR4A2, CPB2-AS1, MORF4L1, ENSG00000280168, GPSM2,
STAG2, SPTAN1, FCGRT, EEF1AKMT3, PIN1, PIANP, QRFPR, GDE1, ZMYND8, DMPK, PTK7, LEMD2, ENSG00000184220, SNX13, HDIP1, RAB38, GDF7, UBE2E2, ISOC1, RNU2-17P, SBDS, STIP1, LINC02863, ENSG00000267322, CREG1,
LRRC32, ANKRD34C-AS1, EIF1AX, SNRNP27, HRCT1, MED12, USP49, PDCD1, SEC16A, ENSG00000250692, EEF2, ACTR5, LINC01569, HAND2, ZNF529-AS1, GRIP2, MYD88, APRT, CZIB-DT, MTCH2, ENSG00000261420, ANKRD34B, CLCN7, ETAA1, ATP8B1,
PITX2, RPS6KC1, ARMH4, TTC16, SLC6A8, TRIM46, ENSG00000226853, ENSG00000203441, SCAMP3, RBM39, ZNF292, AP001453.1, PRKAR2A, TCHP, EGLN1, SS18L1, KIF18A, SLC9D1, RTCA, CABYR, ENSG00000282728, EDRF1, MFAP3, ENSG00000253320, S100A16,
ENSG00000258446, SNHG33, ENSG00000275294, AC010768.2, ENSG00000271888, EGR3, DUSP3, KIFC2, RPL26L1-AS1, MRPS5, SNED1, SUN1, FRA10AC1, ENSG00000230385, CDR2-DT, ENSG00000257271, TUBB6, RGS6, PDLIM7, SCO1, TXNDC15, USP7, RNF6, SERINC5, LEF1-AS1,
AL023806.1, ANK3, WIPF3, DYNLT2, ENSG00000255139, S100A9, ICE1, NAGK, ENSG00000272297, AC040934.1, USP5, LRP8, ERGIC1, ENSG00000111850, PIKFYVE, PCBP2, SNAP23, ENSG00000272921, FOSL2, ENSG00000283580, AC099811.5, OPRL1, OTUD3, AK1, HPCA,
RDX, TLE5, EEF1A1, ARHGEF39, AC018926.2, ZDHHC3, GTF3C6, DIP2C, NRBF2, ZNF385D, MYO5A, LOC124903629, SLX4IP, C16orf95, ENSG00000277602, UBQLN4, HSD11B1L, TET3, ENSG00000263809, GOPC, SNX18, MHENCR, LRFN4, SPIN4, SYT14,
NGDN, TMEM129, CYP27C1, ONECUT1, CSF2, PPP2R5B, SHC1, SIRPA, SACK1B, ENSG00000272822, VAMP4, SRFBP1, GJA3, ZFAND2A-DT, URM1, ENSG00000279329, RHPN1-AS1, NDUFA6, PDLIM1, SNRPA1, NKX2-1, PDE5A, AC034102.6, AC069148.1, LINC03011,
ASB7, ENSG00000186369, LENG8, DNAJB12, PRORSD1P, ARRDC1-AS1, LINC00612, CXXC5, BECN1, RBM43, NIBAN3, ZSCAN9, PLXDC2, TTLL5, MSLNL, SCARNA13, ENSG00000273571, SPPL3, DNPH1, SPAG16, ZNF345, SEMA3C, CREB3L2, ANKRD63, COX4I1,
ECI2, DRC9, PRR13, TBC1D2, EMD, ARMC7, GAP43, ABCA7, ZFYVE16, PLBD2, TRIM9, PIPOX, PDPK1, BNC2, ENSG00000224167, TRPM7, SUCLG1, TRPS1, ID3, FRMD6-AS1, PRDM15, DTD1, RPL29, PACS1, MAK16,
EHBP1L1, FRMD4A, FFAR4, TGIF2, NOXA1, WDR47, BRD4, VPS11, LRRC78P, RAB11FIP3, ENSG00000228624, FOXN3, BBX, RASSF3, ZSWIM7, DCAF13, CHST6, MKLN1-AS, MCC, NSMCE1-DT, TAF5LP1, ENSG00000260018, RAB4B, DR1, AC079447.1,
ZBTB17, ENSG00000243024, AKAP7, GSE1, DAP, NUDT16-DT, DHRS7, KLHL25, IL1RAP, MIR1915, NUCB2, PROM1, CCNO-DT, TASOR2, AL691432.2, SRCAP-AS1, RN7SL525P, MYO19, EFNA4-EFNA3, LOC101927661, PRECSIT, PHYH, TBX4, AC008438.2, PRKCD,
GNAQ, ZNF514, ZNF195, FAM91A1, LYNX1, PGM3, ADAM11, GOLGA7B, PXMP2, FERMT2, PIN1-DT, ENSG00000261459, VAMP1, ARHGAP9, OTOF, HSD17B6, MICAL2, ARNT, ENSG00000270299, LOC105376805, LINC02777, AC016831.1, DENND2B, RNASE11, EOMES,
LOC105372480, ZNF503, ST3GAL5, NDUFA9, LSM11, NDFIP2, MT2A, RRP15, AL590787.1, DRC10, RAB23, LOC730098, IFT22, AC008622.2, LY75, LINC00323, JMJD7, ARHGAP45, NDUFAF8, CBX2, FANCG, POGLUT1, MIR1269A, RAB27A, LOC107984643,
IQSEC2, DZIP1, PSME2, ENSG00000235354, MRPL16, CNN2, IL6ST-DT, SMYD4, RHOA, RIDA, EMG1, ITPK1, FRG1CP, SYNCRIP, ERP44, ENSG00000166272, ENSG00000213110, THAP7, GOLPH3, XPNPEP3, INTS6, CMTR1, KLHL35, NBN, KCNK1,
CALR3, PCID2, GLO1, PCDH7, BRINP3, NHLRC3, PSMA4, ZC3H11A, HYAL2, ENSG00000276991, WDR27, THAP9, TMEM234, NUP155, RNF170, DUSP18, POLR2E, ZNF787, TBX3, HSPA5-DT, TBC1D24, ENSG00000257155, RPS16, DTYMK, UGGT1,
SENP2, HEMK1, POLR3B, ENSG00000255234, FOXD1, INAFM1, FRG1FP, SOX15, VMAC, N4BP2, GTF2IP4, ZNF248, AF129075.2, PHF12, SMC6, BTN2A1, IRF1, AAMDC, YAP1, VKORC1L1, SNORD104, C10orf88, ITPR1, C19orf53, CHCHD5,
AL031848.2, BMP2K-DT, HPCAL4, FNBP1L, PABIR2, ZNF746, AL451007.2, FAM227B, GALNT1, ABHD15, ETFA, ENSG00000226510, SLC16A14, MRPL20-AS1, LOC100419928, SCUBE3, ENSG00000198948, ACOXL, BAIAP2, BICDL1, SBNO1-AS1, ZNF311, ARHGEF17-AS1, MAPK1IP1L, NPB,
MPZL1, AC092422.1, AP005329.3, MED17, AC027682.4, GSTK1, CLIP4, AC097639.1, TSLP, ZNF771, INHA, PNISR, RNU7-27P, IFT20, TFAP2C, SRRM3, ITFG2-AS1, SH3PXD2B, PRDX6, DNAJC25-GNG10, HECTD1, TMEM160, KSR2, TYW1B, CCDC47,
FTL, RNASE4, AACS, NAA30, PYCR1, STYXL1, CTNND2, AL031432.3, SPAG7, PIMREG, PRADC1, DIAPH2, GINS2, ENSG00000246560, AURKB, SRPRB, SULF2, TMEM44, STAT3, ENSG00000228393, SPRING1, AGK-DT, MCM3AP, KDM7A, CAPZB,
DNM1, H2AC20, RPS18, L3MBTL1, SNX5, CCT8, ZIC4, DEK, RAB33B, RN7SKP115, GBX1, PTGFRN, CALU, MIR584, ENSG00000260742, C17orf114, ENSG00000245768, RAP1GDS1, ELF4, MRC2, ENSG00000276386, UBOX5, ACP2, TMEM200A, DNAJC3-DT,
CAGE1, COMMD1, SUB1, ENSG00000244619, KLHL42, BANP, TNC, SLCO2A1, AF111167.1, ZNF431, CFB, GLYR1, CEP78, H3-3B, ENSG00000266441, CXCL12, FEZF1, CMAHP, ERN1, PPP1R1B, KRT7, METTL21A, HSPA1B, ATG12, PFN1,
KLHL27, AHSA1, SLC12A8, SKA3, LRP3, U2AF1L4, AC087623.2, LOC102724135, OGFR, ZSCAN26, MAP3K2, TSGA10, ENSG00000271938, AC135178.2, C6orf62, ENSG00000232807, SHQ1, KIF21A, C8orf34-AS1, KRT17, ENSG00000264070, HDAC7, ENSG00000223782, FANK1, MED28,
SP5, AL390195.1, MICALL1, RAB5A, DDX56, MMP16, KLHDC8A, HDAC4-AS1, ZNF626, BCCIP, TUBG1, ZNF511-PRAP1, FCHO2, CXCR4, TAF1B, ENSG00000257327, SULT6B1, LINC00667, SMG8, LOC100288637, MIR9-1HG, DDHD1-DT, PRKCQ-AS1, ENSG00000282933, PLCXD2,
AC068672.3, MIR375, MSL3, MIR4514, TIMM23, PSMB10, NAV1, GSTO1, MIR616, LSM5, NARF-AS2, P4HTM, ARID3C, ATXN7, PRDX2, LGI2, GAPVD1, MPP1, INPP5A, AL359182.1, THBS1, BCLAF1, STX16, GAS2, NWD1,
ENSG00000250339, RAC1, TRIM68, TAF9, GNPTG, CHD9, ZNF225-AS1, PDXDC1, ECE2, UQCR11, DPY19L3, MIEN1, SLC8A3, MRPL35, TBC1D9B, MPPE1, POLR1HASP, PICART1, RALGAPA1, PLXDC1, PDE3A, ENSG00000213160, NRN1L, SAP30L-AS1, DOT1L,
EGR1, SAP30BP-AS1, ENSG00000228043, RNFT1, TBC1D25, FDFT1, MAP4K5, LRRC71, ATXN2L, FN3K, PLD3, ATG10, SFRP1, CPD, ENSG00000255872, MIR4500HG, PDHA1, OGFOD2, CFAP73, RAP1GAP2, ICAM5, P2RX3, MARS1, UNKL, ENSG00000267432,
MCEE, GALC, PLEKHG5, PLPP5, ARHGAP4, SLC25A16, C1RL-AS1, ZFX, DCP1B, SETX, PTPN9, TIMM29, ENSG00000225173, KIF2A, PLA2G7, NUCB1, ENSG00000279879, DPF1, FNBP4, ENSG00000276141, LINC02980, ENSG00000228801, PPP5D1P, SF3B3, BLTP3B-DT,
COL4A2, ENSG00000237436, WSCD1, AP4E1, UHRF2, SAMD4B, CYTH1, FAABTP, HIBADH, LYRM7, EGLN2, ENSG00000260233, ENSG00000254363, MARK4, LINC01664, AC018553.2, NEDD1, TRUB1, ENSG00000235159, TRIM5, COQ9, ING3, RINT1, VAMP8, IGSF9,
VPS33B-DT, CASK, MTERF4, RPL13A, CAPRIN1, HFM1, DMAC2L, RETREG3, DLGAP4-AS1, MRPL39, PTPN23-DT, CRTC3-AS1, CCAR2, SNRK, Z95114.4, ENSG00000259863, TM9SF4, STRADB, WNT5B, GCC2-AS1, UBE2Q2P12, LOC105378933, TXNDC16, UFSP2, C1QTNF6,
ENSG00000237854, RPL27, EPHA5-AS1, ENSG00000228288, TXNL1, LAYN, FAM187A, AVPR1B, RWDD3, PLXNB3, WWP1, LMNTD2-AS1, TBP, TEF, MT-TR, AL358472.4, CYP46A1, TMEM8B, H2AC13, PARD6G-AS1, PDGFD, AC069209.1, DMTF1-AS1, LZIC, TET2,
NCK1-DT, NR1H3, Z93930.2, EEIG1, ANKS1B, PSRC1, ABT1, XKR9, PRPF19, ZNF500, GLE1, EID1, Telomerase-vert, RWDD4, ZNF616, ENSG00000283189, LSM10, ENSG00000258569, CDH24, PRIMA1, PARP2, BZW1-AS1, KHNYN, BYSL, BACC1,
ETNK1-DT, PCNX4, MPC1, THAP12, RNF180, SBNO1, SEPTIN7P2, CTNNA2, TCAF1, RIMS4, RAPGEFL1, TYK2, AL139327.2, SYPL2, XBP1, PPWD1, LINC01366, ACP7, MIR124-1HG, MSC-AS1, KPNA1, PARP9, ZNF554, FXR2, CCNYL2,
COA8, GPATCH1, ICAM1, UBE2M, NECAP2, GALR1, AL596087.3, MIR1258, HERC3, ZFP2, STAC, ENSG00000231793, CCNH, KLLN, ZNF140, IL6ST, FIGNL2-DT, ENSG00000234279, RAB3C, PPP6R1, POLB, ANKRD13A, FKBPL, LINC01429, CCDC180,
FOXL1, AC104662.2, POLE2, ENSG00000235790, EIF3J-DT, MBD5, CENPU, PAPSS2, ZNF34, ENSG00000260908, RASSF1-AS1, ZNF805, ABCF1, ENSG00000260342, SERTAD3-AS1, EEF1AKMT2, PET117, TMCO6, GLRX5, HRH3, NEMP1, NAA15, MITF, ARG2, MAP3K9,
BPTF, SOX13, SLC16A2, FBXO28, CDCA4, CDC37L1-DT, DGKQ, UNC45B, MNT, BRF2, AC051619.6, NFS1, FAM167A, CORO1B, TMEM179B, SMCR8, ADAP2, SPTSSB, NOVA1-DT, SEC22A, SENP5, MTMR14, IDE, DDX39B, PNPLA8,
KBTBD7, PEX1, AC022784.3, CFAP184, GNAI1, TTLL11, ENSG00000261439, ADHFE1, STARD5, AKAP13, BDNF, ENSG00000259349, CELSR1, LRP6, TNRC6C, CLIC4, WBP2, PRSS12, ATP2A3, LINC01391, FNBP1, ENSG00000229766, RNF214, DIP2B, MRGBP,
TMEM63B, PALLD, KIAA1671, LIMS2, RGS7, PPP1R11, COG4, ENSG00000272617, MNAT1, GCN1, AP4S1, ANTKMT, ZNF207, RNPC3-DT, EMC6, ENSG00000258101, GPATCH4, ZNF276, CD24, ENSG00000239408, LARP6, DGKZ, NACC2, PRDM12, ADK,
ZNF606, GABRE, HACE1, ZNF264, GLI4, ASPHD1, KANSL2, CTSA, DCAF5, SCARNA16, C7orf57, OSBP2, CRACDL, METTL3, MEAF6, SLC35D4, FOSL1, TNFAIP3, SLC16A9, HOXA10-HOXA9, ENSG00000282995, ENSG00000145075, LINC02026, ZNRF3, FAM131B-AS2,
SREBF2, SLC66A1, SLC16A6, PHF10, TNFRSF21, ZBTB20, DNMT3A, METTL13, SGTB, METTL25B, DCLRE1C, ENSG00000267751, DUS3L, CDK4, SNAI3, IL17RA, POLR2F-AS1, ENSG00000251604, MGC16275, IGF2BP2, HOXB-AS1, AL445471.2, ZNF664, GPR75, PIP5K1A,
LOC101929609, ZNF41, SYVN1, LINC02541, ENSG00000244036, RPL32, ALDH1A3-AS1, LGR4-AS1, SIM1, TASP1, C1RL, OSR2, MIR4638, ENSG00000265888, TMEM178B, TMEM196, JAKMIP2, CACYBP, RABGAP1L-DT, SOCS4, ITM2C, RTF1, AMN1-AS1, MED30, MANBA,
ENSG00000242242, WASHC2FP, MGAT4B, BMPR2, UBQLN1, BBS4, AC012358.3, LOC105374780, TIPARP, STAM2, TSR3, FOXL2, ENSG00000260148, RAB13, PARP16, DNAAF5, MKRN2, VSTM2B-DT, IRX1, LY6G5C, PHF21A, RUMY1, P3H4, COPS5, LINC02983,
YAF2, PTGES, MSI1, EVPLL, AC092720.1, ZNF596, LINC02851, ZNF768, DCAF17, COPS7A, BTN2A3P, ZNF584, DNAI7, CNOT6L, MTO1, MIR4665, S1PR5, SFXN2, CAPN14, ASF1B, LINC01443, MISO1, STOM, GTPBP4, ZCRB1,
FGD3, MATN2, GDAP2, MSI2, ENSG00000230434, BCL7C, TRIM51G, KLHDC4, GEMIN6, ASNS, DHCR7, ENSG00000279414, LDB1, RN7SL2, LRRC45, PTMA, MT-RNR1, LMO1, ENSG00000270876, SMIM20, MT1M, NPL, ENSG00000264772, CEP131, PTPN7,
CPNE8, ZNF821, TXNRD2, PHLDA1, SAMTOR, CHST15, AC098850.2, ATP8B2, ADGRG1, AGPAT3, SUGP1, DUT, ATP13A4, CAPNS1, KLF13, ENSG00000228323, ITPR2, F12, FXR1, ENSG00000282827, THAP10, TMBIM4, NME1, SACK1G, ENSG00000224441,
ENSG00000258256, ARL6IP4, LMNTD2, PIGS, KANTR, FLRT2, HNRNPA0, RPL13P5, EMC1, XRCC4, TXNDC12, PHACTR4, ENSG00000248511, SNORA7A, STAT5B, ENSG00000231160, SPDYA, ZNF845, ZNF136, GNA11, TLDC2, ENSG00000267001, HIST2H2AA3, NR6A1, TMEM69
